Organism: Homo sapiens
Source: ChEA3 tissue library, cervix
Content: genes co-expressed with the factor in samples of this tissue

Co-expressed genes (300):
XPNPEP3, IGHVII-30-43, CRYZL1, MITD1, ZC3H8, SAG, MED28, USHBP1, ZNF713, ZC3H12D, TMEM266, GTF2IRD2, ZNF430, ZNF793, LIPT1, FAM221A, CMB9-22P13.1, SENP7, SPN, TMEM130, DAND5, ZDHHC24, CYP1A2, ZNF490, SPINK9,
ZNF554, KCNJ6, SLC60A1, CCDC150, UPB1, C2orf81, PABIR3, SLC11A1, BCL2L14, LYPD5, TRIM73, TRAPPC2, TCF23, LSM8, RP11-586D19.1, SLC4A8, MTFMT, DDX50P1, RP5-1000K24.2, ZNF843, GABPB2, TSLIG3C, PRSS27, PPM1K, EML6,
SVOP, AMD1P4, ABHD1, PDCD6IPP2, LRRC57, C3orf62, XKR9, TBCCD1, PSTPIP1, GLB1L3, RAB21, RSPH3, DHODH, SH2D3A, HINFP, RP11-333E13.4, ST18, BCL2L15, PCBD2, SLC7A7, CATSPERG, FCRL2, SLC24A4, CDKAL1, BTBD19,
RASGRP3, SCLT1, ZBTB8B, ATP1A4, USP49, TMEM68, USP8, CCDC30, ATP6V0D2, TMEM106A, HAMP, NMUR1, TMEM213, MYO1F, NDUFV3, TNFRSF9, DMC1, BNIP3P37, E2F3P2, DISP2, NPFFR1, IFT25, SCARF1, ANKRD44, CFAP97D1,
RCSD1, AP006285.1, AP006285.2, VAV1, FGD4, MRPL57, CALCOCO2, ZNF716, PPP5D1P, MSS51, RPLP0P2, TMEM116, MPLKIP, SNX22, ITK, LYRM7, AC009967.3, CTD-2521M24.4, PKD1L2, DZANK1, C8orf34, LIN28A, NOS2P3, SAR1B, ZNF665,
SULT2A1, LILRA6, REXO1L1P, SLC52A1, ZNF567, ZNF738, ITIH5, KCNJ5, THAP6, KCNG4, SRP19, NIBAN3, TNFSF14, WDR17, EFCAB12, LRRC69, SLC13A5, FCAR, MAST1, RP11-229P13.2, CCDC163, ZNF506, EXOSC1, WDR31, PKNOX1,
DOCK8-AS1, ETFBKMT, TSPAN10, AC111200.2, ZNF20, RP11-113I24.1, CCNH, ZNF708, AP4S1, TSLIG1, FLT3LG, FSD2, RPP14, MRPS17P1, ARHGAP15, ZNF677, ATG10, CHST5, YIPF4, SPIB, CPPED1, SLFN12L, PCDHA9, HYKK, LAIR1,
ZNHIT1, HSP90AB7P, IPO5P1, NUP42, DNTTIP2, RNFT1, SERF1A, CA5A, SPACA6, PDE6A, NFKBID, PDE4C, RP11-570L14.1, OPRD1, RP11-2I17.1, GAPDHP72, CCDC141, DOCK8, PRND, HLA-DQA1, MGAT4A, CD209, CCDC24, CTB-134H23.3, ELMOD3,
CD28, ZNF90, ZNF382, RNF157, FPR1, USP15, ZNF829, AS3MT, TTLL7, ACKR2, ZNF8, STX3, DDX25, REL, METTL2B, PTPN2, ZDHHC8BP, HYPK, MANSC1, ST8SIA4, CLEC4E, CNOT4, CALCRL, ZNF726, TRIM13,
FAM151B, SSTR2, PLIN5, MEFV, CFP, UBXN2A, GEMIN6, DRAXIN, CLEC3A, FCN1, ZNF791, TMEM138, NMNAT1, BIN2, CLEC4A, RPL3P4, CXCL5, SLC16A10, EVI2A, NSRP1, MR1, NAMPTP1, CWC25, ALG11, ITGAX,
ZNF264, TET2, PCDHA5, PDE4B, SLC9A4, EP400P1, ASPA, CLEC7A, CYP4F8, FAM177A1, TTC7B, ATAD3C, PDGFA, RSBN1L, SCAPER, USP9Y, IAH1, SDHAF4, SEPTIN14, ZNG1B, ZNF788P, ZNF250, SIGLEC10, SRGN, CSF3R,
GMFG, GIPR, CCL5, CNBD2, LCP1, GPR85, CCL22, ZNF724, CFAP107, ACBD7, AL360294.1, FAM227A, PIK3AP1, EPB41L3, INGX, KCNA7, CARD8, ZMYM6, CD53, SLC30A2, TRA2A, ZNF527, PTPRC, NICN1, LIMS1

Transcription factor: ZNF556 (zinc finger protein 556)
